KDELR2 (Homo sapiens): relations recorded in curated interaction databases

KDELR2 interacts with ACP3 (BioGRID) [PMID 33961781]; AKT1 (BioGRID) [PMID 28205554]; APP (IntAct/BioGRID) [PMID 25959826]; ATP2A3 (BioGRID) [PMID 33961781]; BCOR (BioGRID) [PMID 26687479]; BECN1 (BioGRID) [PMID 28205554]; CALHM4 (BioGRID) [PMID 33961781]; CALML3 (BioGRID) [PMID 33961781]; CCND2 (BioGRID) [PMID 28205554]; CD44 (BioGRID) [PMID 28205554]; CDK4 (BioGRID) [PMID 28205554]; CDK6 (BioGRID) [PMID 28205554]; CDKN2B (BioGRID) [PMID 28205554]; CEP290 (IntAct/BioGRID) [PMID 26638075]; CFTR (IntAct/BioGRID) [PMID 26618866]; CIAO1 (BioGRID) [PMID 33961781]; CLUAP1 (BioGRID) [PMID 29615496]; CNTRL (IntAct/BioGRID) [PMID 26638075]; CRYBG1 (BioGRID) [PMID 33961781]; CSNK1E (BioGRID) [PMID 33961781]; DSG4 (BioGRID) [PMID 33961781]; DUSP14 (BioGRID) [PMID 33961781]; ECPAS (BioGRID) [PMID 33961781]; EDNRA (BioGRID) [PMID 33961781]; EIPR1 (BioGRID) [PMID 33961781].
KDELR2 interacts with ELAVL1 (BioGRID) [PMID 19322201]; EPHA2 (BioGRID) [PMID 28205554]; EPN1 (BioGRID) [PMID 33961781]; ERBB2 (IntAct/BioGRID) [PMID 24189400, 28205554]; ESR1 (BioGRID) [PMID 33731348]; ESRRB (BioGRID) [PMID 24189400]; FAM174A (BioGRID) [PMID 33961781]; FAM91A1 (BioGRID) [PMID 33961781]; FFAR1 (BioGRID) [PMID 33961781]; FGFR4 (BioGRID) [PMID 28205554]; GAA (BioGRID) [PMID 33961781]; GDPD3 (BioGRID) [PMID 33961781]; GINM1 (BioGRID) [PMID 33961781]; GNAI2 (BioGRID) [PMID 33961781]; GRM1 (BioGRID) [PMID 28205554]; GZMH (BioGRID) [PMID 33961781]; H1-5 (BioGRID) [PMID 33961781]; H2AC11 (BioGRID) [PMID 33961781]; H2AC13 (BioGRID) [PMID 33961781]; H2AC15 (BioGRID) [PMID 33961781]; H2AC16 (BioGRID) [PMID 33961781]; H2AC17 (BioGRID) [PMID 33961781]; HEPHL1 (BioGRID) [PMID 33961781]; HNRNPL (BioGRID) [PMID 28611215]; IGF1R (BioGRID) [PMID 28205554].
KDELR2 interacts with KAT2A (BioGRID) [PMID 28205554]; KLK15 (BioGRID) [PMID 33961781]; LATS2 (BioGRID) [PMID 28205554]; LRRC15 (BioGRID) [PMID 33961781]; LRRC25 (BioGRID) [PMID 33961781]; LYG2 (BioGRID) [PMID 33961781]; MACROH2A1 (BioGRID) [PMID 33961781]; MAP2K3 (BioGRID) [PMID 28205554]; MCM2 (BioGRID) [PMID 25963833]; MET (BioGRID) [PMID 28205554]; MLST8 (BioGRID) [PMID 33961781]; MYC (BioGRID) [PMID 28205554]; MZT2B (BioGRID) [PMID 33961781]; NAAA (BioGRID) [PMID 33961781]; NEFM (BioGRID) [PMID 34079125]; NEU2 (BioGRID) [PMID 33961781]; NF2 (BioGRID) [PMID 28205554]; NPHP1 (IntAct/BioGRID) [PMID 26638075]; OPALIN (BioGRID) [PMID 33961781]; PADI3 (BioGRID) [PMID 33961781]; PARP2 (IntAct) [PMID 21812934]; PDGFRA (BioGRID) [PMID 28205554]; PHB1 (BioGRID) [PMID 27025967]; PKP1 (BioGRID) [PMID 33961781]; PLCD1 (BioGRID) [PMID 33961781].
KDELR2 interacts with PLP2 (BioGRID) [PMID 33961781]; POC5 (IntAct/BioGRID) [PMID 26638075]; POU5F1 (BioGRID) [PMID 26687479]; PPM1E (BioGRID) [PMID 33961781]; PRSS50 (BioGRID) [PMID 33961781]; RAMP3 (BioGRID) [PMID 33961781]; RASSF1 (BioGRID) [PMID 28205554]; RPS6KA3 (BioGRID) [PMID 31678930]; RPUSD3 (BioGRID) [PMID 32877691]; S100A3 (BioGRID) [PMID 33961781]; SELENBP1 (BioGRID) [PMID 33961781]; SERINC3 (IntAct/BioGRID) [PMID 17353931]; SLC2A1 (BioGRID) [PMID 33961781]; STK11 (BioGRID) [PMID 28205554]; TBC1D32 (BioGRID) [PMID 32060556]; TGM1 (BioGRID) [PMID 33961781]; TGM3 (BioGRID) [PMID 33961781]; TMEM72 (BioGRID) [PMID 33961781]; TNFSF14 (BioGRID) [PMID 33961781]; TNFSF8 (BioGRID) [PMID 33961781]; TRIM25 (BioGRID) [PMID 29117863]; TRIM29 (BioGRID) [PMID 33961781]; TTYH2 (BioGRID) [PMID 28205554]; UPK2 (BioGRID) [PMID 33961781]; VIPR1 (BioGRID) [PMID 33961781].
KDELR2 interacts with VSIG8 (BioGRID) [PMID 33961781]; WDR11 (BioGRID) [PMID 33961781]; ZC3HC1 (BioGRID) [PMID 24981860].